Organism: Homo sapiens
Source: Gene Ontology annotations
Aspect: biological process
Evidence codes: IDA direct assay

Genes annotated directly (1):
- GRIN1 (glutamate ionotropic receptor NMDA type subunit 1): involved in, IDA PMID:28105280

Further genes annotated to more specific terms (2):
FYN, GRIA1

GO term: response to glycine
Any process that results in a change in state or activity of a cell or an organism (in terms of movement, secretion, enzyme production, gene expression, etc.) as a result of a glycine stimulus.
Identifier: GO:1905429
Synonyms: response to aminoacetic acid; response to aminoethanoic acid; response to Gly; response to glycin
Parent terms: is a response to amino acid; is a response to nitrogen compound; is a response to oxygen-containing compound
Child terms with annotated genes: cellular response to glycine (2)
